Compound: VADADUSTAT
Species: Homo sapiens
Database: Probes & Drugs

Targets (14):
- KDM8 (lysine demethylase 8 (putative)): biochemical pActivity 5.39
- EGLN1 (egl-9 family hypoxia inducible factor 1): inhibitor; biochemical pActivity 7.54; drug target
- FLT1 (fms related receptor tyrosine kinase 1): biochemical pActivity 5.12
- OGFOD1 (2-oxoglutarate and iron dependent oxygenase domain containing 1): biochemical pActivity 5.85
- TET2 (tet methylcytosine dioxygenase 2): cellular pActivity 5.3
- VEGFA (vascular endothelial growth factor A): biochemical pActivity 5.12; cellular pActivity 5.12
- TET3 (tet methylcytosine dioxygenase 3): cellular pActivity 5.26
- EGLN2 (egl-9 family hypoxia inducible factor 2): inhibitor
- ASPH (aspartate beta-hydroxylase): biochemical pActivity 5.36
- TET1 (tet methylcytosine dioxygenase 1): cellular pActivity 5.2
- BBOX1 (gamma-butyrobetaine hydroxylase 1): biochemical pActivity 6.55
- EGLN3 (egl-9 family hypoxia inducible factor 3): inhibitor; biochemical pActivity 6.41
- A085R: cellular pActivity 6.55
- HIF1AN (hypoxia inducible factor 1 subunit alpha inhibitor): biochemical pActivity 4.54
